GO Biological Process Annotations 2015
Organism: Homo sapiens
Source: Harmonizome

AK9 (adp phosphorylation; The process of introducing a phosphate group into ADP, adenosine diphosphate, to produce ATP. (Gene Ontology, GO_0006757))
AMN, CUBN, CBLIF, TCN1, TCN2 (cobalamin transport; The directed movement of cobalamin (vitamin B12), a water-soluble vitamin characterized by possession of a corrin nucleus containing a cobalt atom, into, out of or within a cell, or between cells, by means of some agent such as a transporter or pore. (Gene Ontology, GO_0015889))
ALDH4A1, GLS, GLUD1, GLUD2, SLC1A3 (glutamate biosynthetic process; The chemical reactions and pathways resulting in the formation of glutamate, the anion of 2-aminopentanedioic acid. (Gene Ontology, GO_0006537))
DMPK, GNB1, GNGT1, RPS6KA2 (muscle cell apoptotic process; A form of programmed cell death induced by external or internal signals that trigger the activity of proteolytic caspases, whose actions dismantle a muscle cell and result in its death. A muscle cell is a mature contractile cell, commonly known as a myocyte, that forms one of three kinds of muscle. (Gene Ontology, GO_0010657))
GRN, RBBP8, SMARCA4, SMARCB1 (blastocyst hatching; The hatching of the cellular blastocyst from the zona pellucida. (Gene Ontology, GO_0001835))
AGTR2, HNF1A, HNF1B, LRRK2, PAX2 (regulation of kidney size; Any process that modulates the size of a kidney. (Gene Ontology, GO_0035564))
NIN (centrosome-templated microtubule nucleation; The 'de novo' formation of a microtubule, in which tubulin heterodimers form metastable oligomeric aggregates from the centrosome. (Gene Ontology, GO_0090222))
CCR2, F2RL1, STX4 (regulation of eosinophil degranulation; Any process that modulates the frequency, rate, or extent of eosinophil degranulation. (Gene Ontology, GO_0043309))
CTH (protein-pyridoxal-5-phosphate linkage via peptidyl-n6-pyridoxal phosphate-l-lysine; The modification of peptidyl-lysine to form N6-pyridoxal phosphate-L-lysine. (Gene Ontology, GO_0018272))
SUCLA2 (succinyl-coa pathway; The chemical reactions that utilize succinyl-CoA in the synthesis of protoporphyrin IX. (Gene Ontology, GO_0006781))
LRP6, NIPBL (external genitalia morphogenesis; The process in which the anatomical structures of the external genitalia are generated and organized. The external genitalia are the outer sex organs, such as the penis or vulva in mammals. (Gene Ontology, GO_0035261))
ACR, B4GALT1, HEXB, SMCP, TBXT, TNP2 (penetration of zona pellucida; The infiltration by sperm of the zona pellucida to reach the oocyte. The process involves digestive enzymes from a modified lysosome called the acrosome, situated at the head of the sperm. (Gene Ontology, GO_0007341))
BDNF, TMBIM6 (response to l-glutamate; Any process that results in a change in state or activity of a cell or an organism (in terms of movement, secretion, enzyme production, gene expression, etc.) as a result of an L-glutamate stimulus. (Gene Ontology, GO_1902065))
SNTA1 (regulation of vasoconstriction by norepinephrine; Any process that modulates the frequency, rate or extent of reductions in the diameter of blood vessels as a result of secretion of norepinephrine into the bloodstream or released by nerve endings. (Gene Ontology, GO_0003116))
FGF10 (regulation of urothelial cell proliferation; Any process that modulates the frequency, rate or extent of urothelial cell proliferation. (Gene Ontology, GO_0050675))
TKT (glyceraldehyde-3-phosphate biosynthetic process; The chemical reactions and pathways resulting in the formation of glyceraldehyde-3-phosphate, an important intermediate in glycolysis. (Gene Ontology, GO_0046166))
C3, C6 (positive regulation of protein activation cascade; Any process that activates or increases the frequency, rate or extent of protein activation cascade. (Gene Ontology, GO_2000259))
GFPT1, GNE, NANP (glucosamine-containing compound biosynthetic process; The chemical reactions and pathways resulting in the formation of glucosamine-containing compounds (glucosamines). (Gene Ontology, GO_1901073))
SUN2, SYNE2 (nuclear migration along microfilament; The directed movement of the nucleus along microfilaments within the cell, mediated by motor proteins. (Gene Ontology, GO_0031022))
MR1, RFTN1 (interleukin-17 production; The appearance of any member of the interleukin-17 family of cytokines due to biosynthesis or secretion following a cellular stimulus, resulting in an increase in its intracellular or extracellular levels. (Gene Ontology, GO_0032620))
FOXF1 (right lung morphogenesis; The process in which anatomical structures of the right lung are generated and organized. (Gene Ontology, GO_0060461))
FZD5, WNT1, WNT3 (spemann organizer formation; Formation of the specialized region on the dorsalmost side of the embryo that acts as the main signaling center establishing the vertebrate body plan. (Gene Ontology, GO_0060061))
SLC22A8, NHERF1 (glutathione transport; The directed movement of glutathione, the tripeptide glutamylcysteinylglycine, into, out of or within a cell, or between cells, by means of some agent such as a transporter or pore. (Gene Ontology, GO_0034635))
ATP2A1 (regulation of twitch skeletal muscle contraction; Any process that modulates the frequency, rate or extent of twitch skeletal muscle contraction. (Gene Ontology, GO_0014724))
SOD2 (age-dependent response to reactive oxygen species; Any process that results in a change in state or activity of a cell or an organism (in terms of movement, secretion, enzyme production, gene expression, etc.) as a result of reactive oxygen species, where the change varies according to the age of the cell or organism. (Gene Ontology, GO_0001315))
KIF5B, KLC1 (stress granule disassembly; The disaggregation of a stress granule into its constituent protein and RNA parts. (Gene Ontology, GO_0035617))
NMT1, NMT2 (n-terminal peptidyl-glycine n-myristoylation; The myristoylation of the N-terminal glycine of proteins to form the derivative N-myristoyl-glycine. (Gene Ontology, GO_0018008))
SLC17A7, SLC18A2 (sequestering of neurotransmitter; The process of binding or confining a neurotransmitter such that it is separated from other components of a biological system. (Gene Ontology, GO_0042137))
CAMK1D, INS, INSR, JCHAIN, LBP, RPS19 (positive regulation of respiratory burst; Any process that increases the rate frequency or extent of a phase of elevated metabolic activity, during which oxygen consumption increases; this leads to the production, by an NADH dependent system, of hydrogen peroxide (H2O2), superoxide anions and hydroxyl radicals. (Gene Ontology, GO_0060267))
ALB, C9 (disruption by symbiont of host cell; Any process in which an organism has a negative effect on the functioning of the host's cells. The host is defined as the larger of the organisms involved in a symbiotic interaction. (Gene Ontology, GO_0044004))
